specification of floral organ identity (GO:0010093)
Arabidopsis thaliana, miEAA, GO Annotations indirect mature

microRNAs (4):
- ath-miR172b-3p
- ath-miR172c
- ath-miR172d-3p
- ath-miR173-5p
